Organism: Homo sapiens
Source: Harmonizome dataset CTD Gene-Chemical Interactions
Set type: chemical
Association: gene-chemical associations by manual literature curation
Measurement: association by literature curation

Genes (7):
- CYP1A2 (cytochrome P450 family 1 subfamily A member 2)
- MAPK1 (mitogen-activated protein kinase 1)
- MAPK3 (mitogen-activated protein kinase 3)
- PTGS2 (prostaglandin-endoperoxide synthase 2)
- SULT1A1 (sulfotransferase family 1A member 1)
- SULT2A1 (sulfotransferase family 2A member 1)
- TTR (transthyretin)

Set: 4-chlorobiphenyl
A monochlorobiphenyl carrying a chloro substituent at position 4. (Chemical Entities of Biological Interest Ontology, CHEBI_27757)
Link: http://ctdbase.org/detail.go?type=chem&acc=C006983
